Paroxysmal hemicrania
Homo sapiens, Enrichr library Rare Diseases AutoRIF Gene Lists

Set type: genes associated with a disease
Resource: https://amp.pharm.mssm.edu/geneshot/

Genes (18):
AFP C2 C5 C7 CAST CIC DPT LARS1 MARCO MOS NSF PIP POMC PTGS2 STRADA TLE5 TRPV1 VIP
